# GOBP_EPITHELIAL_STRUCTURE_MAINTENANCE

Organism: Mus musculus
Source: MSigDB 2026.2.Mm, GO biological process

epithelial structure maintenance

Members (44):
Ahr, Arnt, Cracd, Crocc, Cxadr, Dlg1, Fras1, Frem1, Frem2, Frem3, Hspb1, Htr4, Il10ra, Il17a, Ildr1, Inava, Ldb1, Ldb2, Lsr, Mks1, Muc13, Muc2, Muc4, Neurod1, Nod2,
Pbld1, Pbld2, Piwil4, Pkp3, Prrc1, Rbp4, Scrib, Slc22a21, Slc22a5, Sox9, Srf, Strap, Tff1, Tff2, Tff3, Tlr4, Tlr9, Vsig1, Zfp830

Exact source: GO:0010669
